Organism: Macaca mulatta
Source: Gene Ontology annotations
Aspect: biological process
Evidence codes: IBA biological aspect of ancestor; IEA electronic annotation

Genes annotated directly (3):
- PRICKLE1 (prickle planar cell polarity protein 1): involved in, IEA
- CCDC88C (coiled-coil domain containing 88C): involved in, IBA; IEA
- HOOK1 (hook microtubule tethering protein 1): involved in, IBA; IEA

Genes annotated directly: involved in, IBA (28):
KIF12, KIF13A, KIF13B, KIF14, KIF15, KIF18A, KIF18B, KIF19, KIF20A, KIF20B, KIF21A, KIF21B, KIF22, KIF23, KIF25, KIF27, KIF2A, KIF2B, KIF2C, KIF3B, KIF3C, KIF6, KIF7, KIF9, KIFC1,
MAP6, MAP6D1, MYO10

Genes annotated directly: involved in, IEA; IBA (4):
HOOK3 HOOK2 CCDC88A CCDC88B

Further genes annotated to more specific terms (130):
LOC114675039, ARRB1, RAB17, TUBA4A, AP3D1, SSX2IP, TRAK1, DYNLL1, IFT52, DTNBP1, ARL8A, ACTR10, IFT56, NDE1, RAB1A, IFT172, BLOC1S6, BICD2, KIF1A, AP3B1, GRK2, SYBU, SUN1, LCA5L, ARHGAP21,
IFT122, BLOC1S3, TMEM108, DYNC1I1, IFT70A, SOD1, TTC21B, CLN3, PEX14, F7A2P7, IFT57, IFT43, CILK1, NDEL1, ARMCX1, DYNC2H1, LCA5, STAU1, AP3S1, ARMCX2, BICD1, HSBP1, HNRNPU, DYNLT2B, ACTN4,
PPFIA2, LOC114669927, AP3B2, IFT140, KIFC2, ACTR1A, PAFAH1B1, NEFL, BORCS5, SNAPIN, DCTN2, ARMCX3, TMEM201, SFPQ, IFT25, IFT27, IFT88, LOC695887, WDR35, SPG11, RAB21, NETO1, HDAC6, NEFH, CLIP3,
MAP1A, ARL8B, SPAG17, HTT, DYNC1I2, FNBP1L, PCM1, IFT74, HIF1A, CCDC186, AP3M1, AP3M2, KIF3A, ATG16L1, DYNC2LI1, KIF5C, HSPB1, VAMP7, RPGR, IFT54, ACTR1B, A0A1D5Q2R6, SUN2, KIF16B, DLG2,
MECP2, IFT46, DYNC2I1, RHOT2, IFT81, MGARP, CAMSAP3, BICDL2, CEP131, KIF5A, KIF1B, TRIM46, ARMC10, MYO5A, KIF1C, ATG5, STAU2, F7FQT4, RHOT1, DYNC2I2, TTC21A, WDR19, MAK, DYNC1H1, F6UKE7,
KIFAP3, TRAK2, KIF5B, FYCO1, LOC703921

GO term: cytoskeleton-dependent intracellular transport
The directed movement of substances along cytoskeletal fibers such as microfilaments or microtubules within a cell.
Identifier: GO:0030705
Parent terms: is a intracellular transport
Child terms with annotated genes: transport along microtubule (125); actin filament-based transport (4); vesicle cytoskeletal trafficking (38)
